ZNF747
Homo sapiens, Enrichr library BioPlex 2017

Set type: proteins that physically interact with the named protein or belong to its complex
Resource: http://bioplex.hms.harvard.edu/

Genes (10):
- EFEMP1 (EGF-like fibulin extracellular matrix protein 1)
- TRIM28 (tripartite motif containing 28)
- ZNF785 (zinc finger protein 785)
- VWCE (von Willebrand factor C and EGF domains)
- ZNF707 (zinc finger protein 707)
- SUFU (SUFU negative regulator of hedgehog signaling)
- MRS2 (magnesium transporter MRS2)
- IL18 (interleukin 18)
- MZB1 (marginal zone B and B1 cell specific protein)
- CYGB (cytoglobin)
